Pld3
Mus musculus, miEAA, miRTarBase mature

microRNAs (3):
mmu-let-7b-5p, mmu-miR-15a-5p, mmu-miR-9-5p
